Organism: Saccharomyces cerevisiae S288C
Source: Gene Ontology annotations
Aspect: cellular component
Evidence codes: IBA biological aspect of ancestor

Genes annotated directly: part of, IBA (6):
LSM4, LSM7, PRP31, SMD1, SMD3, SMX2

Further genes annotated to more specific terms (29):
BRR2, DIB1, LSM2, LSM3, LSM5, LSM6, LSM8, MAK31, PRP18, PRP28, PRP3, PRP38, PRP4, PRP6, PRP8, SAD1, SMB1, SMD2, SME1, SMX3, SNR14, SNR6, SNR7-L, SNR7-S, SNU114,
SNU13, SNU23, SNU66, SPP381

GO term: spliceosomal tri-snRNP complex
A spliceosomal snRNP complex that is formed by the association of the U4/U6 (or U4atac/U6atac) snRNP with the U5 snRNP.
Identifier: GO:0097526
Parent terms: is a spliceosomal snRNP complex
Child terms with annotated genes: U4/U6 x U5 tri-snRNP complex (35)
